multiple epiphyseal dysplasia, Al-Gazali type
Homo sapiens, GenCC gene-disease validity submissions

Identifier: MONDO:0011778

Genes (1):
- KIF7 (kinesin family member 7): supportive (autosomal recessive, Orphanet) PMID:22587682
